# Parkinson's disease 23

Organism: Xenopus laevis
Source: Alliance of Genome Resources disease annotations
Evidence codes: IEA electronic annotation

An early-onset Parkinson disease that has material basis in homozygous or compound heterozygous mutation in the VPS13C gene on chromosome 15q22.

Associated genes (1):
- vps13c.L (vacuolar protein sorting 13 homolog C L homeolog): implicated via orthology, IEA based on VPS13C (Hsa)

Identifier: DOID:0060896
Synonyms: autosomal recessive early-onset Parkinson's disease 23; autosomal recessive early-onset Parkinson disease 23; PARK23; VPS13C-related condition
Parent terms: is a autosomal recessive disease; is a early-onset Parkinson's disease
